# 18480837-SuppTable2

Organism: Homo sapiens
Source: Harmonizome dataset GeneSigDB Published Gene Signatures
Set type: PubMedID
Association: gene-PubMedID associations by PubMedID of publication reporting gene signature
Measurement: association by data aggregation

Genes (45):
ADM, ATP2B4, BATF, BCL2L1, CCND1, CD14, CD44, CD9, CHSY1, CISH, CRX, EMILIN2, F2R, GAPDH, GUSB, HBG1, HEMGN, HMOX1, HPRT1, HRH4, IL3RA, LDHA, LTBP1, MAD1L1, MYOM2,
NDUFV2, NEBL, NQO2, OPLAH, P2RX5, PIM1, PLB1, PLEK2, PWP1, RUBCNL, SLAMF1, SLC2A1, SLC4A10, SOCS1, SOCS2, SOCS3, SPATS2, TRPM6, UGCG, ZDHHC20

Study: PMID:18480837
Link: http://genesigdb.org/genesigdb/signaturedetail.jsp?signatureId=18480837-SuppTable2
